# cell surface receptor protein tyrosine kinase signaling pathway

Organism: Macaca mulatta
Source: Gene Ontology annotations
Aspect: biological process
Evidence codes: IBA biological aspect of ancestor; IEA electronic annotation; ISS sequence or structural similarity

The series of molecular signals initiated by an extracellular ligand binding to a receptor on the surface of the target cell where the receptor possesses tyrosine kinase activity, and ending with the regulation of a downstream cellular process, e.g. transcription.

Genes annotated directly (1):
- AHI1 (Abelson helper integration site 1): involved in, ISS

Genes annotated directly: involved in, IEA; IBA (10):
- BCAR1 (BCAR1 scaffold protein, Cas family member)
- DDR1 (discoidin domain receptor tyrosine kinase 1)
- DDR2 (discoidin domain receptor tyrosine kinase 2)
- EPHA1 (EPH receptor A1)
- LYN (LYN proto-oncogene, Src family tyrosine kinase)
- MET (MET proto-oncogene, receptor tyrosine kinase)
- NTF3 (neurotrophin 3)
- NTRK1 (neurotrophic receptor tyrosine kinase 1)
- NTRK3 (neurotrophic receptor tyrosine kinase 3)
- ROR2 (receptor tyrosine kinase like orphan receptor 2)

Genes annotated directly: involved in, IBA; IEA (12):
FLT3, TEK, PDGFRB, EPHA2, EPHA8, NTRK2, CSF1R, ALK, LTK, KDR, ROS1, MST1R

Genes annotated directly: involved in, IBA (33):
- SHC4 (SHC adaptor protein 4)
- CASS4 (Cas scaffold protein family member 4)
- CLNK (cytokine dependent hematopoietic cell linker)
- AXL (AXL receptor tyrosine kinase)
- SH2D6 (SH2 domain containing 6)
- NTF4 (neurotrophin 4)
- PTK6 (protein tyrosine kinase 6)
- MERTK (MER proto-oncogene, tyrosine kinase)
- NEDD9 (neural precursor cell expressed, developmentally down-regulated 9)
- STAP1 (signal transducing adaptor family member 1)
- ANGPTL1 (angiopoietin like 1)
- SHC2 (SHC adaptor protein 2)
- SHC3 (SHC adaptor protein 3)
- RYK (receptor like tyrosine kinase)
- YES1 (YES proto-oncogene 1, Src family tyrosine kinase)
- TYRO3 (TYRO3 protein tyrosine kinase)
- DOK5 (docking protein 5)
- BLK (BLK proto-oncogene, Src family tyrosine kinase)
- LCK (LCK proto-oncogene, Src family tyrosine kinase)
- BLNK (B cell linker)
- A0A1D5QE29
- SAMD10 (sterile alpha motif domain containing 10)
- SAMD12 (sterile alpha motif domain containing 12)
- FRK (fyn related Src family tyrosine kinase)
- TIE1 (tyrosine kinase with immunoglobulin like and EGF like domains 1)
- LCP2 (lymphocyte cytosolic protein 2)
- FGR (FGR proto-oncogene, Src family tyrosine kinase)
- SRMS (src-related kinase lacking C-terminal regulatory tyrosine and N-terminal myristylation sites)
- HCK (HCK proto-oncogene, Src family tyrosine kinase)
- RET (ret proto-oncogene)
- BDNF (brain derived neurotrophic factor)
- EFS (embryonal Fyn-associated substrate)
- MUSK (muscle associated receptor tyrosine kinase)

Genes annotated directly: involved in, IEA (35):
ALKAL1, ALKAL2, CSF1, DOK2, EGFR, EPHA10, EPHA3, EPHA4, EPHA5, EPHA6, EPHA7, EPHB1, EPHB2, EPHB3, EPHB4, EPHB6, ERBB2, ERBB3, ERBB4, FLT1, FLT4, GAB2, GAB4, IGF1R, INSR,
INSRR, IRS2, KIF16B, KIT, PDGFRA, PTPRT, ROR1, SH2B2, SH2B3, TRADD

Shown not to apply (1):
- ROR1 : involved in, IBA

Further genes annotated to more specific terms (218):
A1BG, ABL1, ABL2, ADAM17, ADRA2A, ADRA2B, ADRA2C, AKT1, AKT1S1, AKT2, AKT3, ANGPT1, ANGPT2, ANKS1A, ANKS1B, APC, APPL1, AREG, ARTN, BCAR3, BRAF, BTC, C2CD5, CAV2, CDK5R1,
CEP57, CHN1, CHRD, CLEC14A, COL4A2, COL4A6, CPNE3, CRK, CSH2, CSH3, CSH4, CTNNB1, DAB2IP, DGKQ, DNAI1, EFEMP1, EFNA1, EFNA2, EFNA3, EFNA4, EFNA5, EFNB1, EFNB2, EFNB3, EGF,
EPGN, EREG, F7B371, FER, FGF1, FGF10, FGF16, FGF18, FGF19, FGF2, FGF20, FGF21, FGF22, FGF23, FGF3, FGF4, FGF5, FGF6, FGF7, FGF8, FGF9, FGFR1, FGFR2, FGFR3, FGFRL1,
FLRT1, FLRT2, FLRT3, FOXC1, FOXC2, FOXO1, FOXO4, FRS2, FRS3, GAB1, GABPA, GAREM1, GDF15, GDNF, GFRA1, GFRA2, GFRA3, GFRA4, GFRAL, GH1, GHR, GHV, GIGYF1, GIGYF2, GP6,
GPLD1, GRB10, GRB14, GRB2, GSK3B, HBEGF, HDAC6, HGF, HRAS, HSPB1, IGF1, IGF2, INS, IQGAP1, IRS1, IRS4, JAK1, JAK2, JAK3, KL, LOC114669853, LOC718474, LOX, MAP2K1, MAP2K4,
MAP2K5, MAPK1, MAPK14, MAPK3, MAPKAPK2, MAPKAPK3, MTCL2, MUC20, MVP, MYO1C, MYOC, NCK1, NCK2, NDEL1, NFATC4, NGEF, NOG, NPR2, NR4A3, NRG1, NRG2, NRG3, NRP1, NRP2, NRTN,
NUS1, PAK1, PDGFA, PDGFB, PDGFC, PDGFD, PDGFRL, PDK2, PDK4, PDPK1, PGF, PIGR, PIK3CA, PIK3CD, PIK3R1, PIK3R2, PIK3R3, PLAT, PLCB1, PLCE1, PLCG1, PRICKLE1, PRKD1, PRKD2, PSPN,
PTK2, PTK2B, PTPN1, PTPN11, PTPRJ, PTPRR, RAB14, RAF1, RARRES2, RASA1, RELA, RHOQ, SACK1A, SHC1, SHCBP1, SIPA1L1, SLC31A1, SOCS2, SOCS5, SOCS7, SOS1, SOS2, SOX9, SRC, STAT3,
STAT5A, STAT5B, STAT6, STXBP4, SULF1, SULF2, TBX2, TGFA, TRIM71, TYK2, UBASH3B, VEGFA, VEGFB, VEGFC, VEGFD, VIL1, ZFYVE27, ZNF346

Identifier: GO:0007169
Synonyms: transmembrane receptor protein tyrosine kinase signalling pathway
Parent terms: is a enzyme-linked receptor protein signaling pathway
Child terms with annotated genes: insulin receptor signaling pathway (48); fibroblast growth factor receptor signaling pathway (36); brain-derived neurotrophic factor receptor signaling pathway (2); glial cell-derived neurotrophic factor receptor signaling pathway (13); collagen-activated tyrosine kinase receptor signaling pathway (6); vascular endothelial growth factor signaling pathway (19); Kit signaling pathway (2); ERBB signaling pathway (56); platelet-derived growth factor receptor signaling pathway (16); insulin-like growth factor receptor signaling pathway (21); vascular endothelial growth factor receptor signaling pathway (22); neurotrophin TRK receptor signaling pathway (4); hepatocyte growth factor receptor signaling pathway (6); ephrin receptor signaling pathway (35); Tie signaling pathway (3); growth hormone receptor signaling pathway (20)
